Gene list: 15917480-table5
Species: Homo sapiens
Database: Harmonizome dataset GeneSigDB Published Gene Signatures
Study: PMID:15917480
Link: http://genesigdb.org/genesigdb/signaturedetail.jsp?signatureId=15917480-table5
Set type: PubMedID
Association: gene-PubMedID associations by PubMedID of publication reporting gene signature
Measurement: association by data aggregation

Genes (7):
- KRT14 (keratin 14)
- HSPB1 (heat shock protein family B (small) member 1)
- COBL (cordon-bleu WH2 repeat protein)
- KRT18 (keratin 18)
- FHL1 (four and a half LIM domains 1)
- CD4 (CD4 molecule)
- ALDH1A1 (aldehyde dehydrogenase 1 family member A1)
